# pancreatic endocrine carcinoma

Organism: Caenorhabditis elegans
Source: Alliance of Genome Resources disease annotations
Evidence codes: IEA electronic annotation

An islet cell tumor that has material basis in epithelial cells.

Associated genes (7):
- agt-1 (Methylated-DNA--protein-cysteine methyltransferase): implicated via orthology, IEA based on MGMT (Hsa)
- fdgt-1 (Facilitated glucose transporter protein 1): marker via orthology, IEA based on SLC2A2 (Hsa)
- npr-16 (G-protein coupled receptors family 1 profile domain-containing protein): marker via orthology, IEA based on SSTR4 (Hsa)
- npr-17 (putative G-protein coupled receptor C06G4.5): marker via orthology, IEA based on SSTR4 (Hsa)
- npr-24 (G-protein coupled receptors family 1 profile domain-containing protein): marker via orthology, IEA based on SSTR4 (Hsa)
- npr-28 (G-protein coupled receptors family 1 profile domain-containing protein): marker via orthology, IEA based on SSTR4 (Hsa)
- R09B5.11 (Facilitated glucose transporter homolog): marker via orthology, IEA based on SLC2A2 (Hsa)

Further genes annotated to more specific terms (2):
- daf-2 (Insulin-like receptor subunit beta;Protein kinase domain-containing protein;receptor protein-tyrosine kinase)
- F11E6.8 (Protein kinase domain-containing protein;Serine-threonine/tyrosine-protein kinase catalytic domain-containing protein)

Identifier: DOID:1798
Synonyms: carcinoma of endocrine pancreas; islet cell carcinoma; islet cell carcinomas; Islet Cell Tumor, Malignant; malignant neoplasm of islets of Langerhans; pancreatic neuroendocrine carcinoma
Parent terms: is a pancreatic cancer; is a islet cell tumor; is a adenocarcinoma
Child terms with annotated genes: gastrinoma (5)
